WAY-343755
Homo sapiens, Probes & Drugs

Targets (13):
- ALOX12 (arachidonate 12-lipoxygenase, 12S type): biochemical pActivity 5.95
- FBXO3 (F-box protein 3): biochemical pActivity 5.25
- HTT (huntingtin): biochemical pActivity 5.95
- KMT2A (lysine methyltransferase 2A): biochemical pActivity 4.65
- LMNA (lamin A/C): biochemical pActivity 4.95
- MAPT (microtubule associated protein tau): biochemical pActivity 4.8
- MPI (mannose phosphate isomerase): biochemical pActivity 4.72
- NFKB1 (nuclear factor kappa B subunit 1): biochemical pActivity 5.94
- NFKB2 (nuclear factor kappa B subunit 2): biochemical pActivity 5.94
- NPSR1 (neuropeptide S receptor 1): biochemical pActivity 5.4
- RELA (RELA proto-oncogene, NF-kB subunit): biochemical pActivity 5.94
- RORC (RAR related orphan receptor C): biochemical pActivity 7.55
- TGR: biochemical pActivity 4.3
